aryl hydrocarbon receptor binding
Canis lupus familiaris, Gene Ontology annotations

Binding to an aryl hydrocarbon receptor.

Identifier: GO:0017162
Parent terms: is a signaling receptor binding; is a RNA polymerase II-specific DNA-binding transcription factor binding
Aspect: molecular function
Evidence codes: IEA electronic annotation

Genes annotated directly: enables, IEA (6):
ARNT, BMAL1, TBP, TAF6, TAF4, AIP
